# brachydactyly type E2

Organism: Rattus norvegicus
Source: Alliance of Genome Resources disease annotations
Evidence codes: IEA electronic annotation

A characterized byautosomal dominant inheritance of short stature, tooth abnormalities, and short metacarpals and metatarsals that has material basis in heterozygous mutation in the PTHLH gene on chromosome 12p.

Associated genes (1):
- Pthlh (parathyroid hormone-like hormone): implicated via orthology, IEA based on PTHLH (Hsa)

Identifier: DOID:0110976
Synonyms: BDE2; PTHLH-RELATED CONDITION
Parent terms: is a genetic disease; is a Congenital Foot Deformities; is a Congenital Hand Deformities; is a Growth Disorders; is a Brachydactyly, Type E
